Penile hypospadias
Homo sapiens, Human Phenotype Ontology gene annotations

Location of the urethral opening on the inferior aspect of the penis.

Identifier: HP:0003244
Parent terms: is a Hypospadias
Child terms with annotated genes: Glanular hypospadias (9); Coronal hypospadias (4); Midshaft hypospadias (1)

Genes with this phenotype in their diseases (5):
- EPG5 (ectopic P-granules 5 autophagy tethering factor): Vici syndrome (OMIM:242840)
- HNRNPH1 (heterogeneous nuclear ribonucleoprotein H1): neurodevelopmental disorder with craniofacial dysmorphism and skeletal defects (OMIM:620083, 1/1)
- KCNK3 (potassium two pore domain channel subfamily K member 3): developmental delay with sleep apnea (OMIM:621402, 1/6)
- MAMLD1 (mastermind like domain containing 1): X-linked myotubular myopathy-abnormal genitalia syndrome (ORPHA:456328, frequent)
- MTM1 (myotubularin 1): X-linked myotubular myopathy-abnormal genitalia syndrome (ORPHA:456328, frequent)

Further genes annotated to more specific terms (12):
CYP11A1, FGFR2, HOXA13, MARK2, MKKS, MYMK, MYMX, NIPBL, PAICS, SLC31A1, SRCAP, TBX22
